microRNA set: NONHSAG041028
Species: Homo sapiens
Database: miEAA, NPInter mature

microRNAs (1):
- hsa-miR-219a-5p
